# fructose metabolic process

Organism: Homo sapiens
Source: Harmonizome dataset GO Biological Process Annotations
Set type: biological process
Association: gene-biological process associations from curated gene annotations
Measurement: association by literature curation

The chemical reactions and pathways involving fructose, the ketohexose arabino-2-hexulose. Fructose exists in a open chain form or as a ring compound. D-fructose is the sweetest of the sugars and is found free in a large number of fruits and honey. (Gene Ontology, GO_0006000)

Genes (11):
- ALDOB (aldolase, fructose-bisphosphate B)
- ALDOC (aldolase, fructose-bisphosphate C)
- PFKFB3 (6-phosphofructo-2-kinase/fructose-2,6-biphosphatase 3)
- FBP2 (fructose-bisphosphatase 2)
- KHK (ketohexokinase)
- FBP1 (fructose-bisphosphatase 1)
- PFKFB2 (6-phosphofructo-2-kinase/fructose-2,6-biphosphatase 2)
- SORD (sorbitol dehydrogenase)
- PFKFB1 (6-phosphofructo-2-kinase/fructose-2,6-biphosphatase 1)
- PFKFB4 (6-phosphofructo-2-kinase/fructose-2,6-biphosphatase 4)
- ALDOA (aldolase, fructose-bisphosphate A)

Link: http://amigo.geneontology.org/amigo/term/GO:0006000
